VCP-NSFL1C complex
Sus scrofa, Gene Ontology annotations

A protein complex between the ATPase VCP (p97) and its cofactor p47 (NSFL1C). In human, the protein complex consists of one homotrimer of NSFL1C/p47 per homohexamer of VCP/p97.

Identifier: GO:1990730
Synonyms: p97-p47 complex
Parent terms: is a protein-containing complex; part of cytoplasm
Aspect: cellular component
Evidence codes: IBA biological aspect of ancestor; IEA electronic annotation

Genes annotated directly (2):
- NSFL1C (NSFL1 cofactor): part of, IBA
- VCP (valosin containing protein): part of, IEA
